Organism: Gallus gallus
Source: miRDB v6.0
Method: targets predicted by MirTarget, scored from 50 to 100; a score above 80 is most likely real

Predicted targets, score 80 to 90 (164):
MEOX2, SEMA3D, BCL7A, CNTN5, CCDC167, CADNL, CALM1, SAMD9L, MED26, KYNU, MAP3K13, BPTF, NRXN1, KIAA1217, FAM20C, RETREG1, NCAM2, PDE10A, COL8A1, CD93, RAB5C, IGF2BP3, CAPN3, DESI2, USP7,
YWHAB, OMA1, USP9, INSYN2B, TMED5, TFDP2, DLG5, ONECUT1, DAAM1, MACF1, RBMS1, UGCG, LOC101750993, HMGB1, ONECUT2, SEMA6A, LARP1, HEPACAM2, PUDP, PCMTD2, EPHB2, GYG1, LARP1B, BBOX1, YIPF6,
CACNA1E, TPK1, GRM1, AGA, HDGFRP3, RIMS2, CCDC43, LONRF1, TGFB2, MEF2A, KDM7A, STXBP5, MXD4, PLPP1, DNAJB5, SETBP1, ATG14, FBXL7, DNAJC13, LRRN1, DUSP10, SBK1, ALB, SMCO4, CLDN20,
ANGPT1, STOX2, LOC424748, ZNF395, ZNF704, ZNF385D, KCNH8, ITFG2, KCNK9, PKNOX2, PTMA, SPOP, ARIH1, OLFML1, ASXL3, TRPC5, ZMIZ1, TRABD2B, CACYBP, ZBED4, RNASEH2B, RAD51B, ELAVL4, TOX2, ARL16,
CTDSPL2, LRIT2, CBFA2T3, CENPF, GAREM1, GABRA4, MORC4, DOK6, ZCCHC10, MTMR12, HOOK3, RORA, FAM120C, MAPRE1, ELL2, LRRTM1, DIAPH2, ELFN2, NUF2, AMPD3, CACNA1H, GSK3A, SNAP29, SLC2A9, IMPG2,
FBXO11, LRRC2, DUSP27, NAV2, CACNA2D1, NTM, GNA14, PROS1, NLGN1, MXRA5, DAB1, CIB2, WNK2, RHOBTB2, OSBPL3, CAPN2, RPL9, TRIO, RNLS, PBX3, FBXW7, TAF8, ZNF536, NFASC, CAMKK2,
SLF2, CASKIN1, YAE1D1, AUTS2, CTSC, TENT5A, ETS1, RYK, ARID1B, ARB2A, PARP6, ZBTB10, CHRNA7, ETV1

Predicted targets, score 90 to 100 (111):
- GRB14 (growth factor receptor bound protein 14)
- XKR6 (XK related 6)
- POU2F1 (POU class 2 homeobox 1)
- GRM4 (glutamate receptor, metabotropic 4)
- ZNF106 (zinc finger protein 106)
- KAT6B (lysine acetyltransferase 6B)
- KCTD1 (potassium channel tetramerization domain containing 1)
- GLCCI1 (glucocorticoid induced 1)
- NFATC1 (nuclear factor of activated T-cells 1)
- NDST3 (N-deacetylase and N-sulfotransferase 3)
- SHISA9 (shisa family member 9)
- CTHRC1 (collagen triple helix repeat containing 1)
- IRX4 (iroquois homeobox 4)
- SCN8A (sodium voltage-gated channel alpha subunit 8)
- NEXMIF (neurite extension and migration factor)
- EIF4G3 (eukaryotic translation initiation factor 4 gamma 3)
- HAT1 (histone acetyltransferase 1)
- BEND4 (BEN domain containing 4)
- NR2C2 (nuclear receptor subfamily 2 group C member 2)
- AGO3 (argonaute 3, RISC catalytic component)
- CREG1 (cellular repressor of E1A stimulated genes 1)
- KPNB1 (karyopherin subunit beta 1)
- HIVEP3 (HIVEP zinc finger 3)
- WDFY3 (WD repeat and FYVE domain containing 3)
- LARP4 (La ribonucleoprotein domain family member 4)
- TET2 (tet methylcytosine dioxygenase 2)
- KLHL31 (kelch like family member 31)
- ABCC6 (ATP binding cassette subfamily C member 6)
- LSM12 (LSM12 homolog)
- UBE3C (ubiquitin protein ligase E3C)
- LDAH (lipid droplet associated hydrolase)
- TAOK3 (TAO kinase 3)
- EIF6 (eukaryotic translation initiation factor 6)
- VAPA (VAMP associated protein A)
- ADAM10 (ADAM metallopeptidase domain 10)
- FAM155A (family with sequence similarity 155 member A)
- PTAR1 (protein prenyltransferase alpha subunit repeat containing 1)
- EP300 (E1A binding protein p300)
- CCNI (cyclin I)
- CABIN1 (calcineurin binding protein 1)
- STAG1 (stromal antigen 1)
- SNX9 (sorting nexin 9)
- PODXL (podocalyxin like)
- NDUFAF7 (NADH:ubiquinone oxidoreductase complex assembly factor 7)
- ORAI2 (ORAI calcium release-activated calcium modulator 2)
- NKX3-1 (NK3 homeobox 1)
- GKAP1 (G kinase anchoring protein 1)
- KDM2A (lysine (K)-specific demethylase 2A)
- SLC26A4 (solute carrier family 26 member 4)
- YDJC (YdjC homolog (bacterial))
- UNCX (UNC homeobox)
- FLRT2 (fibronectin leucine rich transmembrane protein 2)
- CELF4 (CUGBP Elav-like family member 4)
- CACNA1B (calcium voltage-gated channel subunit alpha1 B)
- ZBTB44 (zinc finger and BTB domain containing 44)
- MAST4 (microtubule associated serine/threonine kinase family member 4)
- GALK1 (galactokinase 1)
- DYRK2 (dual specificity tyrosine phosphorylation regulated kinase 2)
- ARHGEF39 (rho guanine nucleotide exchange factor 39)
- NFIB (nuclear factor I B)
- RPS6KA5 (ribosomal protein S6 kinase A5)
- DEK (DEK proto-oncogene)
- ATP2B4 (ATPase plasma membrane Ca2+ transporting 4)
- GRM5 (glutamate receptor, metabotropic 5)
- NR5A2 (nuclear receptor subfamily 5 group A member 2)
- ANGEL1 (angel homolog 1)
- INSIG1 (insulin induced gene 1)
- STIM2 (stromal interaction molecule 2)
- GABBR2 (gamma-aminobutyric acid type B receptor subunit 2)
- NRXN3 (neurexin 3)
- EMX2 (empty spiracles homeobox 2)
- MSMO1 (methylsterol monooxygenase 1)
- FYN (FYN proto-oncogene, Src family tyrosine kinase)
- ZBTB20 (zinc finger and BTB domain containing 20)
- SEC14L1 (SEC14 like lipid binding 1)
- PAK3 (p21 (RAC1) activated kinase 3)
- ITPK1 (inositol-tetrakisphosphate 1-kinase)
- FUT9 (fucosyltransferase 9)
- COL11A1 (collagen type XI alpha 1 chain)
- PLEKHG4 (pleckstrin homology and RhoGEF domain containing G4)
- LATS1 (large tumor suppressor kinase 1)
- RGS4 (regulator of G-protein signaling 4)
- DAB2 (DAB adaptor protein 2)
- FAM3C (family with sequence similarity 3, member C)
- SLC7A10 (solute carrier family 7 member 10)
- CTNND2 (catenin delta 2)
- PRKRIP1 (PRKR interacting protein 1 (IL11 inducible))
- GNG5 (G protein subunit gamma 5)
- XKR4 (XK related 4)
- BCL6 (BCL6 transcription repressor)
- RBM38 (RNA binding motif protein 38)
- KCNT2 (potassium sodium-activated channel subfamily T member 2)
- NR2F1 (nuclear receptor subfamily 2 group F member 1)
- PAPD5 (poly(A) RNA polymerase D5, non-canonical)
- HIC2 (hypermethylated in cancer 2)
- NEXN (nexilin F-actin binding protein)
- RARB (retinoic acid receptor beta)
- BAG5 (BAG cochaperone 5)
- DCX (doublecortin)
- ZC3H12A (zinc finger CCCH-type containing 12A)
- CADM2 (cell adhesion molecule 2)
- RBMS3 (RNA binding motif single stranded interacting protein 3)
- FGFRL1 (fibroblast growth factor receptor-like 1)
- RSPH14 (radial spoke head 14 homolog)
- STEAP2 (STEAP2 metalloreductase)
- ACTN1 (actinin, alpha 1)
- ELK4 (ELK4, ETS transcription factor)
- F2R (coagulation factor II thrombin receptor)
- MEX3A (mex-3 RNA binding family member A)
- SLITRK6 (SLIT and NTRK like family member 6)
- MMRN2 (multimerin 2)

Transcript models since retired from RefSeq, score 80 or more (254):
XM_001233410, XM_003641125, XM_004935662, XM_004936123, XM_004936544, XM_004937116, XM_004937117, XM_004937195, XM_004937722, XM_004937723, XM_004937725, XM_004937731, XM_004940500, XM_004940501, XM_004940502, XM_004940505, XM_004940506, XM_004940510, XM_004941065, XM_004941321, XM_004943009, XM_004943012, XM_004943723, XM_004945034, XM_004949280,
XM_004949281, XM_004949282, XM_004949283, XM_004949285, XM_004949286, XM_004949600, XM_015272625, XM_015272717, XM_015275227, XM_015275870, XM_015276224, XM_015276360, XM_015276382, XM_015276384, XM_015276553, XM_015276555, XM_015276556, XM_015277356, XM_015277358, XM_015277458, XM_015277459, XM_015277519, XM_015277524, XM_015278017, XM_015278020,
XM_015278173, XM_015278174, XM_015278175, XM_015278176, XM_015278177, XM_015278178, XM_015278179, XM_015278677, XM_015278678, XM_015278887, XM_015278888, XM_015278889, XM_015278959, XM_015279585, XM_015279789, XM_015279794, XM_015279796, XM_015279837, XM_015279875, XM_015279889, XM_015280077, XM_015280079, XM_015280081, XM_015280082, XM_015280152,
XM_015280154, XM_015280157, XM_015280165, XM_015280166, XM_015280167, XM_015280168, XM_015280169, XM_015280175, XM_015280177, XM_015280178, XM_015280179, XM_015280180, XM_015280182, XM_015280366, XM_015280443, XM_015280444, XM_015280445, XM_015280446, XM_015280448, XM_015280450, XM_015280708, XM_015281313, XM_015281320, XM_015281400, XM_015281443,
XM_015281831, XM_015281832, XM_015281833, XM_015281836, XM_015281838, XM_015281965, XM_015281968, XM_015281985, XM_015282028, XM_015282030, XM_015282033, XM_015282263, XM_015282324, XM_015282608, XM_015282611, XM_015282612, XM_015282613, XM_015282980, XM_015282981, XM_015282982, XM_015283290, XM_015283613, XM_015283616, XM_015283709, XM_015283860,
XM_015284222, XM_015284223, XM_015284224, XM_015284226, XM_015284495, XM_015284496, XM_015284497, XM_015284498, XM_015284499, XM_015284500, XM_015284501, XM_015284502, XM_015284505, XM_015284514, XM_015284515, XM_015284534, XM_015284687, XM_015284688, XM_015284689, XM_015284690, XM_015284730, XM_015284937, XM_015284938, XM_015284939, XM_015284940,
XM_015284941, XM_015284942, XM_015285129, XM_015285152, XM_015285153, XM_015285154, XM_015285612, XM_015285681, XM_015285687, XM_015286008, XM_015286166, XM_015286421, XM_015286433, XM_015286916, XM_015286917, XM_015286918, XM_015286919, XM_015286920, XM_015287075, XM_015287076, XM_015287106, XM_015287107, XM_015287395, XM_015287408, XM_015287409,
XM_015287410, XM_015287411, XM_015287413, XM_015287415, XM_015287416, XM_015287417, XM_015287418, XM_015287421, XM_015287423, XM_015287424, XM_015287426, XM_015287427, XM_015287428, XM_015287429, XM_015287430, XM_015287440, XM_015287441, XM_015287743, XM_015288288, XM_015288290, XM_015288302, XM_015288303, XM_015288333, XM_015288338, XM_015288343,
XM_015288694, XM_015288696, XM_015288794, XM_015288799, XM_015288805, XM_015288813, XM_015289626, XM_015289727, XM_015289728, XM_015290241, XM_015290476, XM_015290479, XM_015290480, XM_015290670, XM_015290919, XM_015290922, XM_015290924, XM_015290931, XM_015290932, XM_015290933, XM_015290934, XM_015290935, XM_015290936, XM_015291181, XM_015291652,
XM_015291653, XM_015291654, XM_015291656, XM_015291658, XM_015291659, XM_015291974, XM_015292484, XM_015292485, XM_015292486, XM_015292487, XM_015292489, XM_015292490, XM_015294422, XM_015294423, XM_015294455, XM_015294457, XM_015295709, XM_015295836, XM_015295837, XM_015296167, XM_015296183, XM_015296185, XM_015296366, XM_015297008, XM_015297011,
XM_015297573, XM_015298990, XM_015300258, XM_015300259

microRNA: gga-miR-129-5p
